regulation of metanephros size
Gallus gallus, Gene Ontology annotations

Any process that modulates the size of a metanephric kidney.

Identifier: GO:0035566
Synonyms: regulation of metanephric kidney size
Parent terms: is a regulation of kidney size; part of metanephros morphogenesis
Aspect: biological process
Evidence codes: IEA electronic annotation

Genes annotated directly (2):
- AGTR2 (angiotensin II receptor type 2): involved in, IEA
- PAX2 (paired box 2): involved in, IEA
